# Si cells, Epithelium

Organism: Mus musculus
Source: singleCellBase
Tissue: Epithelium

Markers, PMID 31481792 (2):
- Ank2 (ankyrin 2, brain)
- Ccnb1 (cyclin B1)

Papers: A large pool of actively cycling progenitors orchestrates self-renewal and injury repair of an ectodermal appendage
